Factor: CCNT2 (cyclin T2)
Organism: Homo sapiens
Source: GTRD 20.06 (part 3 of 3)
Method: at least one ChIP-seq meta-cluster of the factor in the promoter, -1000 to +100 bp from the transcription start site

Bound genes, continued:
TRMT11, RNU6-1276P, GAS5, CSNK1G2, PAICS, SCMH1, MZT2A, DNASE1L1, AC024651.2, CUL7, SREBF2, ENSG00000225850, AC068580.1, ENSG00000282988, LOC388282, TBC1D4, NDUFA6, ODAD4, DOCK7-DT, SNRNP35, OXSR1, DPY30, NR3C2, EFCAB13, ENSG00000248275,
AC130343.2, ENSG00000272752, ENSG00000228801, DDX59, SESN2, DBP, TRIM6, AC211476.2, ATM, PDXDC1, HPS4, FER1L4, BCAS4, CASZ1, BLTP3A, TNFSF12, PSMC3IP, ENSG00000272269, ZNF620, TAF6L, ZGPAT, MIR7845, TMEM250, HERPUD1, SLC25A45,
SH3BP5, ABCB9, IBTK, RNVU1-15, MANBAL, AKR7A2, ZNF786, PSMG3-AS1, AP5Z1, UBE2R2, QDPR, CENPN, GLUD1, ENSG00000280247, BICD1, AP001453.1, PCSK7, RAD21, SFMBT1, CSNK2B, NDUFB10, UBE2V1, ADK, RPE, PPM1M,
CAPN7, FKBP7, PSMD14-DT, LLGL1, LAMP1, KCNC3, GTPBP2, HERC4, ATP5F1A, MIR4734, ENSG00000245552, ATMIN, RNF19A, ERRFI1, TMEM120A, SNX15, TKFC, ENSG00000250636, ENSG00000159712, LRRK1, EZH1, RORA-AS1, RAB11FIP1, AP4E1, ENSG00000260498,
NUP43, MIR449C, MRPL11, DOCK2, ENSG00000258633, SECISBP2, MIR6853, PABPC1, MLF1, LOC124900193, CTXN1, YKT6, EIF1, PGBD2, FBF1, NAA30, BLCAP, P2RX1, MIR4487, AP005329.3, EDRF1-DT, LCA5L, POLR2E, KRABD3, C3AR1,
CHPF, POLI, MARCHF8, LINC01433, CA1, FLOT1, ENSG00000279744, MTA1, PARD6A, ALDH1L2, HIPK3, FDXR, SLC37A3, GTF2I, FOSL2, ARHGAP5, AC100778.3, UBA6, KCNK5, KCNIP3, PABPN1, NQO2-AS1, TAF1B, PXK, GOT2,
ITPRIP, ZNF326, NIFK, AC016773.1, KLF4, RNA5SP174, PDZD8, RPN1, SERTAD3, MIR132, ATP6V1F, DISP3, ARHGAP33, RUNX1T1, PPIF, OXR1, RAB6A, MANEA-DT, WWTR1, ENSG00000279306, PGPEP1, AC084018.2, ENSG00000197182, MAPRE2, ENSG00000278217,
ENSG00000269580, SLU7, HILPDA, PATL1, MAN2A1, ABTB2, CCDC69, LINC02901, ENSG00000271857, AP001178.1, FGF19, SMARCAD1-DT, VPS53, DESI1, ITGB4, PSPH, RAB22A, ZNF783, SLC22A4, MCUB, LAPTM4B, FAM219A, CAMK1D, PLD6, RNF103,
TAF1, SEC14L5, TRPC1, WDR37, ENSG00000266575, CLIC4, ZNF839, COL6A1, ENSG00000224032, SIPA1, FAM222A, RILP, ENSG00000283147, CHAC2, TBL2, MSRB1, CAPN12, PHF23, AP001062.2, CERK, ANXA1, DCUN1D1, ENSG00000273025, ABI2, SLC36A1,
FGFR4, MYO1C, UBXN10, PPP1R14B, MYO1D, SLC71A2, HNRNPA1, LYN, MFN2, ENSG00000273432, LINC01124, MAPK8IP3, TMEM97, XBP1, AC026202.2, DUSP7, ZNF559, FKBP1A, ENSG00000248503, AC096920.1, XRCC1, RBKS, RNU6-9, DPH1, UBE2J1,
COMMD10, HEIH, MND1, STOX1, AC004832.4, PRKD3-DT, APOO, PRKCZ, FOXK2, CNN2, TELO2, ENSG00000263020, B3GALT4, RCN3, ENSG00000234509, DHRS11, ENSG00000120709, PLXNA3, RSRC1, MAPK8, CSE1L-DT, PDPR, UQCRFS1-DT, CCDC57, CFAP410,
WDFY3-AS2, KSR1, PTGES2-DT, SLC25A12, ENSG00000260608, METTL13, DENND5B-AS1, GALNT6, NUCB2, FBXL9P, TMEM201, ENSG00000270673, HAUS3, SEMA4C, RAB11FIP4, NCK2, DLX1, MNS1, Z99572.1, DNAAF8, EIF2AK1, SUDS3, LRRC8B, CRADD, SUMO1,
LFNG, ETV2, GPHRB, FBXO7, PCGF2, KRAS, SCAMP1, CXXC5, ENSG00000224897, SCN1B, SLC25A19, SH3BGR, TXNDC16, PAF1, BCAN, PIAS3, REX1BD, SLC7A6, LZIC, LOC124901405, VWDE, SURF2, ENSG00000253852, AMIGO1, ENSG00000246889,
SEMA3C, ENSG00000224786, RBM6, MEAK7, IRF3, SLC49A3, TMEM64, LRRC51, AL391262.1, LOC101927702, ENSG00000203709, H2BC4, STX18, TWF1, SYNGR3, BLOC1S1, PGAM5, ZMYM6, SH3GLB2, PTOV1-AS1, RTEL1, ADCK1, ENSG00000245910, MPI, TMEM164,
NF2, RNASEH2A, YWHAG, DALRD3, PDHA1, MCMBP, MSMO1, SEC1P, ADGRB3, ENSG00000232298, SNHG5, MGAT3, HES2, NUDT6, TMEM127, SNRPD1, BBS9, SPCS3-AS1, PAFAH1B3, LINC01293, ISOC1, RUVBL1-AS1, EPG5, AP000547.3, TUBA4A,
CABLES2, F12, CREBRF, LINC02391, ACAD8, CBARP, MOCOS, FARS2, LIN52, OSBPL7, LYSMD3, PLIN3, GNPAT, ENSG00000275613, ENSG00000265028, WDR47, MVK, DGKA, EIF2AK4, PHF11, TTC9C, MAFA, TRABD2B, ZBTB35, CARS1,
NSMCE2, ETHE1, IRAG1-AS1, STEAP3, ART4, SLC22A23, DDX39A, SLC66A3, ZC3H15, CCDC8, DNAJC27, ARHGEF12, LANCL2, WRNIP1, CCDC110, ADGRG1, INPP5E, NUP214, TUBGCP3, ZFP14, ENSG00000234571, HSPG2, BCL9L, RMDN3, SRP68,
RAPGEF6, ENTPD6, MRPL55, RPS2P36, ENSG00000273596, WDSUB1, NMRAL1, SET, HDAC5, CD46P1, DTWD2, RCBTB1, ENSG00000270412, CEP83-DT, ATXN10, PARP10, TMEM106B, FOXL2NB, AMH, GAS6, LINC01126, DYRK3-AS1, ATPAF1, ADGRG7, SAR1B,
ZNF213-AS1, RNA5SP96, EFEMP2, RAD51AP2, NRBF2, TTC13, PDIK1L, GALNT11, ENSG00000282827, ENSG00000169093, MTX2, NMD3, SH2D3A, ENSG00000255073, SHPRH, DDI2, LOC124904411, GPR137C, TESC, CDC42BPB, HIRIP3, PIGU, RN7SKP4, PSMD14, PTPRCAP,
KLHL21, MZT2B, PHF14, ENSG00000272894, RABGGTA, THBS3-AS1, RAB23, NDEL1, AC092944.1, TUT4, LYPLA1, CLCN7, SLC61A1, NKIRAS1, NAALADL2, PDLIM5, PHKA1, ENSG00000182057, ZNF747-DT, ENSG00000279491, YTHDF2, PET117, SYNGAP1, PNPLA6, POU6F1,
MIR210HG, CXADR, POU3F2, IARS2, ARL4A, SLC2A9, ARL8A, CXXC5-AS1, STIP1, PLEKHG6, CLCC1, DBR1, ABCC5, CAMLG, SNX5, GPAM, GALC, POLR3K, TIMMDC1, ZBED1, ENSG00000228265, CCDC97, PURB, GET1, SETD5,
ENSG00000272721, SCAMP5, ZNF337-AS1, RBL1, ENSG00000279605, DAPK1, CELF5, WDR35-DT, CEBPD, TRIM52, P4HTM, AIG1, LLGL2, USP42, ENSG00000168852, BICDL1, DCDC1, KASH5, RSAD1, GVQW3, GSTP1, DNM1L, SF3A1, KHK, ENSG00000063587,
ENSG00000226803, GGA1, NRL, CCDC169, CHD3, DYNLRB1, ZNF703, LIN9, TEDC1, ZBTB18, RNF6, DRC4, AL358613.2, PLAUR, DENND5A, SKIC8, BCL7B, SLC38A8, GTF2H3, MIR193BHG, SLC9A8, CDK5RAP3, GCFC2, ZFP69B, CENPI,
ZBTB22, ZYG11A, MELK, ZMYM3, OST4, SSBP4, MAP1A, KMT2A, CBFA2T2, AC004803.1, ZC3H18, UBQLN4, IL17RA, RUNDC3A, DDX5, SAP30, CYLD, MSANTD3, CRLF3, NEK5, FAM131C, CYP51A1, COMMD7, NOP9, RBM17,
HMGB3, OPLAH, SLC30A6-DT, TMEM60, NXN, CLK1, RNF144A, C22orf39, SMS, USP4, CCDC85A, VIPR1, MACF1, LOC101928525, TCTN1, TAB1, MTG2, TBCC, RAB3IP-DT, CMTM4, ENSG00000277511, MRPL4, TBCB, SMURF1, ENSG00000235058,
PSMD8, STAG1-DT, FAM227B, NOL4L, PARN, CHCHD2P1, ENSG00000233236, LATS2, TRA2A, SLC7A1, RBM12, LINC01547, DICER1, GRK3, AF213884.3, AL158151.3, ENSG00000158169, CTCFL, ISG15, SGIP1, DNAJC27-AS1, ADGRA2, NFIB, GUSB, PYURF,
FBXO21, EHMT2, ELF4, ZNF580, AL137856.1, KLF7, H4C1, AC244035.2, USP27X-DT, NDUFAF3, EHD2, KLHDC8A, ENSG00000267778, SEC14L4, CRYL1, ANXA2, LEKR1, RBM20, CLBA1, CSPP1, CARHSP1-DT, PRPF18, GNAQ, COPS5, IQCB1,
XPO1, BTG3, ISL2, EMC1, ERF, CLN6, CLUH, NHSL3, MAP3K4, MISO1, USP27X, BTBD7, ESYT2, HPS1, CTBP1-DT, CDAN1, ENSG00000229582, SETD1B, ENSG00000255145, AL138762.1, DPY19L4, CC2D1B, S100A11, CCDC106, SLX9,
PAFAH2, UBAC2, GLI4, SLC35B4, EIF4H, DAPK2, MRGBP, CEP78, TBC1D14, AHCYL2, ZNF529-AS1, SRRM3, ENSG00000254333, ARID4B, SEC24A, GGCX, BRF2, LRRC71, BBOF1, NCAPD2, ENSG00000283590, HINT3, ENSG00000276784, SLC35B1, EPOR,
OAZ2, ADAR, AL161785.3, AC011468.5, ISCA2, SEPTIN2, ENSG00000244573, ENSG00000236269, HACL1, PLLP, ENSG00000281938, RNF19B, ENSG00000280129, H2BC6, FAM3C, WASF1, SERINC5, AJUBA, GRAMD4, MYO19, TRIM58, ANAPC5, SPRY2, SNAPC1, ENTPD2,
AKR1D1, RNU12, TDRKH, MLH1, AP5B1, CSNK2A2, PTHLH, TOP6BL, AC008738.2, ENSG00000268643, SACK1F, ACD, TJP2, ENSG00000228782, ERCC6L, SC5D, ALKBH5, MRPS17, SNHG8, NFE2, TMEM233, TUBGCP6, MTMR9, AC007637.1, RPL14,
THOC1, LOC124900414, ENSG00000270578, RCC1, ZNF18, NDOR1, FRAT2, HECW2-AS1, PXT1, MLST8, HSPA8, ENSG00000229947, AL358473.1, SCN8A, PLK4, FBXW11, NPHS1, GZF1, DDHD1-DT, MME, GM2A, STAM-DT, MED10, AAGAB, AL392086.1,
DPH3, ENSG00000203761, GAMT, DIP2B, ENSG00000235689, ZBTB7B, KLC1, ACTG1, MTRFR, TEX2, MRPS14, LRP8, ADCY7, SMIM10L2B, PIERCE1, HAPSTR2, TPR, ENSG00000242073, STK17B, RWDD3, ENSG00000236021, ENSG00000280194, CYTH2, PTPRU, USP10,
DENR, ELOB, ZNF184, TNFSF9, RMDN1, ENSG00000254518, FBXO30, STAM, MIR142HG, NAA10, AC067930.1, ZNF48, IL1R1, ENSG00000235084, CMBL, PASK, BOLA3, CCDC162P, AHDC1, CARMIL1, PLCL2, FGD4, LAMTOR5-AS1, ENSG00000205534, SNHG25,
GDF5, PSMG2, LINC02846, ENSG00000178882, B3GLCT, RCN1, SLC66A2, VILL, TPM3, CENPQ, C6orf62, ENSG00000260572, AC005696.1, ABCB10, FOXK1, RBM18, EXTL3, RNF2, AMZ2P1, SPOPL, PPFIA3, VCL, WDTC1, EEIG1, ANKRD54,
SHB, CMC2, SMG5, ENSG00000166848, GTF2E2, HSF2, NECAB2, ARID3B, ENSG00000111850, MELTF, CROCCP2, PIK3R2, CCNDBP1, ELOA, SUPT20H, G2E3, PRMT7, ZNF318, NCAPH2, NT5C2, ACSF3, SCAANT1, ZNF276, PIGV, TUT7,
TIMM13, ADPGK, NEIL1, TNIK, PRKCQ, ENSG00000228323, DTNB, AC027290.1, NEK7, PIK3CB, PDGFRB, SLC22A5, CABIN1, ICE2, HIF1A, BNIP3, ENSG00000196605, MRAS, ACTR3B, ZNF554, NR6A1, LPXN, AC022364.1, ENSG00000260430, H3C7,
GARNL3, ACAT1, TRIM25, DHRS1, UBAP2L, HSPA1A, BCL3, RABEP2, TIGD4, SLC7A6OS, DOCK7, PRSS21, EP400, ENSG00000186301, SLC16A3, ATG13, AC137590.2, ENSG00000278922, NAMPT, SNX24, ENSG00000279886, CASTOR2, ENSG00000225264, USP32, PRKAR2A,
TEDC2, CA13, GRK4, AL137802.2, HNRNPA0, DNAAF11, ARFGEF1, WRAP53, PROCA1, DUT, SREBF1, CCDC102A, GARRE1, KEAP1, CCT6A, RNU6-8, NKAIN4, C1orf35, COQ6, TTLL12, SLC39A8, TXNDC5, SPIDR, CFAP58-DT, ETV6,
SLC39A6, SF3B6, SERTAD3-AS1, KAT14, CDR2, ANP32B, GAA, H3C1, DBNDD1, ABCA10, ZCCHC8, PPP2R5D, COPS7B, MCL1, ETNK1, FAM120AOS, SLC25A37, ARF4, SNAPC5, IDH3A, SHFL, ETNK1-DT, HPS6, VPS33A, TMEM141,
FANCG, RBM33, RBBP4, S100PBP, LMBR1, TMEM87B, VPS36, ATPAF2, FAM86C1P, WNT1, AL158835.2, LMNB2, PTPDC1, MAP3K14, TECPR1, SF3A2, MCOLN1, TIMM17A, EMID1, TLE2, CRACD, GPSM2, SPIRE1, ESPL1, CDC37L1,
AC005785.1, CEP250, KMT5B, ENSG00000255921, ADNP, PPP2R5B, CHD7, RENBP, PPP4R3B-DT, PKD1, MAP2K4, SAR1A, FAM222B, ALG3, FASTKD5, DIPK2A, PKM, USP18, F2R, AIDA, ARPC5L, MRPS12, SNAI3, PIP5K1B, COPS3,
PTK7, CCDC86, FOS, RPS16, LRP12, SLC41A3, LUC7L, ENSG00000249406, STIMATE, ENSG00000258881, SLC26A11, TTC23L, KCTD2, FAM111A, AC009126.1, PCBP1-AS1, CFAP221, KLHDC10, ENSG00000258457, ENSG00000273537, WDR1, AHI1-DT, LRRIQ3, AKIP1, RTN4R,
CALU, LOC124901355, LRP5, ATP6V0E1, SMIM7, CCDC138, MEF2D, ZFAND2B, ENSG00000245904, AP001160.2, SLC8A2, RAPGEF2, TYW5, RTF2, ENSG00000258101, ENSG00000256825, BATF3, ZNF296, H3C10, SLC19A2, ACVR1, AGO2, ADNP-AS1, UBE2S, SYMPK,
GPAA1, AACS, EIPR1, RFK, NELFA, GGNBP2, ALDH1A2, PSMB9, BRD4, NSL1, BRI3, WIPI1, ZNF25-DT, TUBA3FP, TUBGCP2, DNPEP-AS1, ENSG00000258658, ENSG00000224988, PIK3CA-DT, SMAD6, UCHL3, ENSG00000275559, LRRC8D, DGKZ, LOC105371773,
ENSG00000273677, HMX3, ENSG00000272662, LAMB1, FIZ1, GPNMB, ENSG00000261459, UBQLN1-AS1, PDCD4, COA1, CDC42EP2, TUFM, ITPR2, MIR3613, PNRC1-DT, ENSG00000267395, CLK3, DIABLO, DYNC2I1, ZDHHC14, SCNN1A, ADTRP, PIM1, WHRN, HDDC2,
TPGS2, UBE2A, TXNDC15, QPRT, LINC02772, GNL3, SLC30A9, ENSG00000260018, PBRM1, TMEM267, C19orf67, MYO3B-AS1, ENSG00000272741, PRMT9, MPG, ENSG00000254680, MEMO1, SNUPN, DAB2, HS1BP3, LMLN, AC116351.2, GMPR, ZNF280D, ZNF398,
POGK, EPS8L2, SAMD5, DCTN5, TTBK2, MAN1C1, IFT54, DECR1, FAUP4, KRI1, ZNFX1, NPLOC4, GATD1-DT, AMPD2, EEF2, KTN1-AS1, ENSG00000232065, PPP3CB-AS1, TAF15, INHA, TEX264, ZNF367, MYDGF, CAPN1, AF127936.1,
DDIT3, KCTD11, PSEN1, SEC13, ENSG00000255568, AP5S1, SPI1, SAMD4A, IL10RA, SERPINB6, LINC00028, SAMSN1-AS1, MDM2, CFAP298, TENT5C-DT, TLNRD1, LINC01607, FSCN1, SESN3, ULK3, RPS27AP4, BAMBI, CDC73, UQCC6, EMC2,
CLDN6, SYNRG, PNPLA8, PTGR2, TRMU, TENT4B, SAXO5, AC010487.3, GCC2-AS1, FOXA3, ENSG00000226445, UBE2D2, SEPTIN7, MIA3, SPACA6, TMED9, RBMX2, TAF12, PTOV1, SP6, ONECUT2, CKB, KANSL2, PGD, DYNC1I1,
KLF16, VWA8, AL136131.3, FRS3, BCAR3, SLC40A1, DEF8, PPP1CA, MKNK1, ELK3, SIL1, CSNK1E, NHLRC3, PCNT, VANGL1, ASF1A, HLCS-AS1, LINC01275, IMPACT, TRIP6, TM9SF3, EXTL2, CLTCL1, CLCN4, WT1,
EEF1A1, DDX18, G3BP1, PPP3CB, AC092468.1, AC139887.1, AC012313.7, MRPL39, ATP2B1, RXYLT1, ENSG00000260404, ENSG00000234494, VAMP8, KCNJ6, ENSG00000224505, SNHG4, AC026803.2, AL162386.2, SGTB, COG3, TCEA1, ZBTB14, ARL8B, LINC01970, TSN,
CDC42SE2, FXR2, AC008735.2, NR2C2, CCR5AS, GP6, NUF2, ZFAND4, GPI, ELOVL3, AC087289.2, UGGT2, METAP1, NSD3, AC145285.3, ATXN7L1, BBS4, UTP25, KLF5, TTC21B, AC078850.2, CTH, DCP1A, SRM, ADAMTSL5,
TRMT61B, RP9, MAP4K2, ENSG00000282836, FZD7, ENSG00000259827, MTMR10, ENSG00000247324, WSB2, ENSG00000124224, SEPTIN4, VPS18, ARSD, ZNF584, H6PD, PTPA, PPP2R5C, FBXW4, AC008622.2, DNAJC6, TNK2, MIPOL1, TOR1AIP2, MEIS1, CBLL1,
RWDD3-DT, ST6GALNAC6, HSPB1, H2AC20, NBR1, KMT5A, MIGA2, ANKRD16, ZNF696, THAP6, AC073508.3, AKAP8, AL353803.4, EP400P1, ENSG00000279742, SCD, FMO5, ZNF787, IFI16, ENSG00000243479, FCRLB, GSS, KCTD21, LEMD3, ENSG00000279227,
C2, TPTEP1, C1orf159, EIF2S2, MRPL17, EXOSC1, LGALS12, MAN1A1, ANXA6, ABCB6, C1orf174, LOC100130612, ACAD9, USP33, AC010761.2, VWA7, HOOK3, ATG16L1, LINC03057, ICAM3, BAHD1, NENF, HMGCS1, MANEA, RFX1,
WDR73, HMBS, PRSS27, PLOD3, PLAGL2, RUFY3, DXO, ZFP64, LOC100505942, RPL22, TSPAN15, NDUFS6, ADM, TMEM69, SMARCD2, MRPL12, CBX3, ENSG00000198948, ENSG00000240875, SHLD2, STN1, LINC00240, CASTOR3P, NADSYN1, LEF1,
FBXO31, RBFOX2, CS, MIR4515, ADAMTS3, ENSG00000254979, LOC105375743, SH2B2, VPS16, NOP2, RAB5C, YIPF6, XPR1, FLJ30679, KCNH3, UBN1, RPL13, HMOX2, RBM33-DT, RTN3, CIB1, COPS8, RNPEPL1, DDX10, ENSG00000258539,
ENSG00000271849, POLD2, CLASP1, NSUN6, PUSL1, PPP1R21, PLD2, MIR4665, ENSG00000196295, WDR55, E2F5, ENTREP3, SH2B3, IQCH, TRPM4, TTC28-AS1, EPHX1, RRAGC-DT, SMG7, NUP62, TMF1, ENSG00000260000, MORF4L2, BZW1-AS1, SUGT1P4-STRA6LP-CCDC180,
KRCC1, ZFP1, FAM241B, MYL6B, DGKQ, FCER2, SIRT1, BPTF, BROX, ENSG00000180610, ENSG00000237947, ENSG00000267905, ENSG00000274922, NUDC, UMAD1, ALG6, C17orf114, PRPF40A, SLBP, ANKRD46, VASN, CHCHD7, MIR3143, AUNIP, SPTBN1,
GET4, STK11, SAT2, ENSG00000260742, PPP5D1P, MCM2, SLC22A31, ATP6AP1-DT, BIVM, STUB1, EEF1D, EPAS1, CAV2, PCED1A, VAT1, IQGAP2, TOMM20L, ENSG00000265690, GNPTG, AC079949.1, MFSD11, ATP6V0D1, FIS1, OTUD6B, MEX3B,
SYCN, FADS1, ENSG00000232947, SUZ12, DSN1, PLEKHH1, SURF6, AP001412.1, PACRGL, TMEM120B, BLTP3B, MHENCR, TECPR2, UTRN, SLC25A15, PORCN, CD47, GBA2, ZNF598, SOS2, FN3K, LRFN4, AC008115.1, ANTXR2, STRIP2,
ENSG00000271380, CCDC169-SOHLH2, GOLGA8A, TMEM52, POLE2, ERLIN1, CRYBG1, ENSG00000271784, ACTR8, PSMD6, TGDS, TNFRSF13C, ENSG00000244649, PSMD7-DT, MYLIP, DHRS12, ARFRP1, TAPT1-AS1, POLA2, ARFGEF1-DT, ENSG00000279212, SBDS, ENSG00000236200, SLC29A3, BCL9,
EFCAB14, CALM2, NABP2, NOL3, ENSG00000283208, EIF3D, PNCK, MBNL1, LINC01778, TAFA2, GTF2H4, LONRF3, DCK, ESAM, RBM15, MRFAP1L2, ATP9B, IDH2, ENSG00000214145, STAG3L5P, ZCCHC24, DHDH, SERPINB1, DHX16, AP3S2,
GIPR, GBA1, PPAT, EXOSC5, ACER2, ACER3, EIF4B, UQCRC1, ANKH, UBE2G2, ENSG00000225981, AC005920.1, MEX3C, FAM184A, KPNA3, KCTD14, ENSG00000148362, HILPDA-AS1, PFDN2, SURF1, ZDHHC23, SLC38A2, RSRP1, CPTP, VAV2,
MIPEP, TGIF1, MEGF6, CRK, ACACA, ENSG00000238290, ENSG00000233438, SMIM26, MXRA8, FAM234A, BLOC1S3, NDUFAF4, STAT5A, MRPL14, BSG, ENSG00000256742, TRIOBP, MIR574, ENSG00000256028, AGTPBP1, PSMC4, QKI, ZNF84-DT, BET1L, GKAP1,
LINC01366, RPS2P32, MIEN1, ITGA7, ENSG00000279576, USP2-AS1, GYS1, TAP2, DMWD, ZNF436-AS1, LIMCH1, JMY, NT5C3B, ADAM15, UGCG, H2AC12, ARHGEF19, BZW1, PSMD12, ATF7IP, AC005606.2, SPCS3, AL135905.1, CPEB4, MUTYH,
DAZAP1, FYTTD1, MGST3, PPT2-EGFL8, TNKS2, XPO6, EPB41L1, GTF2H2C, R3HCC1, TLCD5, ATRAID, RUFY2, KLHL2, DLX2-DT, USP12, SP4, MIR9-1, EXOC5, RPA3, CHERP, RNF187, IGFLR1, ENSG00000272523, ISYNA1, TES,
STRADA, TMEM39A, APPL2, RNVU1-4, NUP93, SMIM10, SSU72, TMPOP2, GCLC, PSMD3, UBE3D, PHF3, CBFA2T3, B4GAT1-DT, ENSG00000274086, NKIRAS2, AHCY, DSCC1, THEM4, CDK11A, P4HA2, AC118553.1, ESCO1, ADARB1, TMEM138,
ENSG00000224043, SPHK1, PHF10, CXCL3, USP28, MYADM, AMHR2, PIR, HSPA1B, AC134682.1, ENSG00000224086, NCOA2, MRPS9, ENSG00000261423, ACOX3, KDM7A-DT, FDFT1, MAPKAPK5, ZNF235, POLM, CLEC16A, ANAPC16, DPP8, TRAP1, C8orf88,
ENSG00000227706, PREX1, MRPL38, C2CD2, USP22, CTSH, PKDCC, MIR4638, ABTB1, OTUD7B, SPSB1, KLF15, DLGAP4-AS1, GSDMD, MICB, RAP1B, EHBP1, TNKS2-DT, TRIM62, INAFM2, KAT2B, TCFL5, RALBP1, POMZP3, AC013394.1,
MAP4K1-AS1, TMSB10, AC113398.2, VPS26B, GDI2, HIGD1A, PRKAR1B, CBX4, QTRT1, CALR, GABARAPL1, XXYLT1, ZNF252P, TPM1, ENSG00000258311, AOPEP, EXD1, ENSG00000279713, TUBA1C, CCDC88A, AKT1, MSTO1, INTS13, SHARPIN, GRK3-AS1,
STARD4, AP000936.1, KLHL26, CLP1, SLC29A1, MAP3K10, POGLUT3, HNRNPL, TMEM50A, MYRIP, FOXL2, USP8, PTBP3, GOLM2, ULBP3, HAGHL, RASSF5, HSD17B1, POLB, TBXA2R, NAPG, ENSG00000273004, CDK16, BMI1, H3-3B,
AL049780.2, SYNJ1, PABPC1L, MBOAT7, DDHD2, SLC35A1, THBS3, ENSG00000257135, ENSG00000223475, ENSG00000254610, ZFYVE9, RPS6KL1, SLMAP, ULBP1, ENSG00000267552, HSD17B6, SAP30L-AS1, ZNF451, UBE2E3, HNRNPUL2, NME6, LTO1, LINC01270, VAMP4, SLC26A2,
FOXA1, ZNF627, FBXL14, MIR5588, CACNB1, HEATR5A, ARHGAP4, DOLK, PRR14, PRMT2, KDSR, L3MBTL1, CHCT1, AMFR, SNORA13, ELP5, CRELD1, FUBP3, ALG10, TTC27, ENSG00000272663, AMZ2, PIP4P1, MIR648, ZNF433-AS1,
AATF, HDAC6, NAA50P2, TMEM182, CASTOR1, FAM76A, ZNF517, PRADC1, PDE2A, DRAM1, ATF5, ENSG00000267268, MRPL20, AL392046.1, ENSG00000229407, DDIT4, ZNF592, EIF2B3, NDRG2, PVT1, RPL18A, PCYOX1L, ENSG00000263809, AHNAK, SPAG4,
OVCA2, ARL3, TOMM34, ICMT-DT, CYB561D1, ELAC1, ENSG00000233246, KAZALD1-DT, MOB3A, MADD, FHIP2B, AC004156.1, EIF5B, ENSG00000275294, TTLL4, USP25, FEM1C, JUND, GTF2A1, ENSG00000279086, NHERF1, NIT1, GLIPR2, TMEM256, SPTBN4,
CELSR2, FKBP8, ARFGAP3, CLN5, VPS37A, SLC30A5, B3GNT5, HTR5A, DUSP14, TJP3, AC233992.3, FAM171A2, ENSG00000257065, ROMO1, POLR3E, TUBA1B, PLD3, LINC03015, NPW, AC008543.5, COXFA4, ADIPOR2, NEMP2-DT, ENSG00000228624, AL158847.1,
ENSG00000225407, ABHD12, MEMO1P4, BAIAP2L1, GTF3A, CDC50A, ATAD5, ENSG00000239985, SEC61A1, TTC39B, VHL, FAM228B, CSE1L, BRAP, LRRC40, ZNF263, TIMM44, AKT3, HDHD5-AS1, RHCE, TEAD1, SACK1A, TNPO1, TAMALIN, ENTPD5,
SOCS7, ENSG00000282995, SEPTIN5, ENSG00000259755, BCOR, MAPK1IP1L, AC007663.3, PPP1R9B, FITM2, ANPEP, LINC02453, SLC35E4, SCAF8, C11orf98, PIGZ, ENSG00000220804, SSH1, DNAJC9-AS1, ENSG00000279689, ENSG00000197943, SEPSECS, AF111167.1, CAPZB, ENSG00000261202, ELOVL7,
PCMT1, FBXL20, SLC27A5, BHLHE40-AS1, MIB1, LINC01089, SH2B1, TSEN15, RER1, C15orf61, SP8, GLB1L2, SETD3, AC015849.2, H2AC6, ZNF652-AS1, LINC00656, TMEM25, MIR5188, LRRC37A3, TCF3, PRXL2B, GRIK1-AS3, ATAD3A, ATXN2-AS,
ENSG00000272192, MRPL15, MIR3936HG, ENSG00000250762, PRKAB1, AC090527.3, ENSG00000263293, WRAP73, MIR4512, ACCS, ENSG00000267002, CLTC, LONP2, FOSL1, STMN1, PCBP4, CDK5, TNRC18, LAMTOR2, PCYOX1, MIR4470, MUC1, PPT1, DDAH2, RN7SL346P,
ARIH1, ACO1, MOCS2-DT, GNPDA1, CDK5R1, DNAJB11, ATP1B1, ENSG00000276302, TDG, MYH9-DT, JAGN1, MAN1B1-DT, RCHY1, GK5, MAD2L2, GLRX2, ZNF165, SACK1G, SESN1, SPATA20, PIM2, GCSH, ENSG00000258704, RAB20, THAP5,
TMEM14B-DT, GAN, HECTD1, ENSG00000197536, PSPC1, NUP50, ETNK2, KDSR-DT, REEP6, EDRF1, SRA1, HMGB2, NF1, OAF, GTF2B, BTBD18, MMP11, BCAP29, ASH1L, LSM2, TADA3, KIF16B, PLCG1, LAMTOR1, RNFT2,
ZNF767P, NFX1, SNORD13, C19orf44, ENSG00000230091, ZNF527, LNX2, CCT2, GSE1, C2CD5, TMED2, AL133520.1, RIPOR3, ENSG00000272969, SNX29, B3GALT9, GCNT1, NISCH, TTC9B, HCG25, RGP1, MMUT, PURA, IL6ST, TRIM41,
OIP5-AS1, CSRP1, NUP37, ZNF322, FBXO48, TOR3A, EFNA3, CACUL1, TRPS1, STK24, DOCK9, EEF1AKMT1, AGA, PPIEL, TADA2B, TXNIP, NNT, CTF1, SAP30L, STRN, CIB2, METTL5, CISH, LTBP3, TGIF2-RAB5IF,
IGF1R, ASPNAT, ENSG00000279753, EIF3J-DT, SNORA48, BUD13-DT, WASHC2FP, MTX1, HAPSTR1, EDEM2, CHMP4C, TGFB1, A1BG-AS1, ZDHHC8, CAMSAP1, TBCEL, CAD, UBC, ENSG00000282024, ACVR2B, SOD2, RASGRP4, GIPC1, KREMEN2, ZBTB46,
LOC105372738, BIRC2, HSDL1, TSC22D1, ACSL6, METAP2, PPM1E, ENSG00000004866, TSTD3, AC125494.3, KLRK1-AS1, BRF1, CHMP4B, ZNF669, AMD1, ENSG00000227799, BACC1, ZNF710, STON2, RAP2C-AS1, TRAM1, HSPE1, PPM1L, EPC1-AS1, AC110769.2,
PLSCR3, AC243585.2, DNAJC5, TNFAIP2, SLC25A6, RAET1K, LPGAT1, ATG7, MEGF9, BICRAL, ENSG00000279126, SRSF9, ENSG00000258186, CPNE5, ENSG00000280161, PUM1, NUDT18, ENSG00000244560, CMTR1, NDST2, CTCF, LRIG1, CDYL-AS1, UBE2G1, TCHP,
IPO11, REEP2, UBE2E2-DT, AC244453.2, TMEM243, MIR9-1HG, NRF1, VKORC1L1, AL136172.1, BCDIN3D, RPL12, LOC105373496, ZNF800, WDR35, PMAIP1, SFR1, LOC124904154, MNX1, POLR1C, ARL4C, AC005229.4, ENSG00000227141, MGME1, KRIT1, IPO9-AS1,
NPAS1, TBX1, PPP6R2, ENSG00000254275, RMI2, ENSG00000267110, ENSG00000260081, VANGL2, KLHL8, UBOX5, ZDHHC12, LRP2BP, CREB3, NIN, MFSD12, PXYLP1, ASPH, AL731577.1, ARPC4-TTLL3, MLH3, ENSG00000261349, GABPA, AC022007.1, DNAJB9, NPL,
PI4KA, AIFM2, ALAD, LSM11, ENSG00000188002, TET1, HPCAL1, SYNC, MYBPHL, PIP4K2B, ZNF616, SPRYD4, ABLIM2, DTWD1, MAZ, RHOF, YAE1-DT, TFDP1, SLC25A5, SNAP29, LOC105370947, RNF141, TIGD5, RALY, SLC41A3-AS1,
LINC00680, PFKFB3, ZBTB26, EPS15, AP3B1, WDR26, MAP4K1, ENSG00000226659, AC004771.3, LINC01315, KCTD20, DVL3, ANKRD50, FAM86MP, ZNF609, TMEM35B, COX19, ZDHHC16, FTL, SBF2, KIF13A, SMCO1, CDON, DNHD1, CHPF2,
STARD7, FAM53A, SHOC2, ABHD14A, AC242426.2, BOD1L1, RING1, SMAGP, HEMK1, CFAP251, GTF2IP4, EPRS1, SRP9, ANKRD17, PRDM1, ETFDH, TM2D1, AC010198.1, ADCK5, CCSER2, FOXP4-AS1, SERPINB9, LOC729732, ASCC1, MCU,
PIERCE2, PTGR3, CD320, DIAPH1, TNFRSF12A, AC078795.1, CBX6, ACYP2, MAP2K5, BX323046.1, MSRB2, BOLA3-DT, ENSG00000272677, ARHGEF2-AS2, TAPT1, PPRC1, PCM1, LINC02583, SLC6A6, TMEM203, SUSD6, CCNT2, XRCC3, ENSG00000271335, ITGAE,
SRD5A3-AS1, UBR4, ENSG00000258666, PSMC3, MT1X, SCARB1, ZNF438, GTF2IRD2, PACRG, HMG20B, WWP2, SCAF1, RABGAP1L, DUSP22, SLC38A2-AS1, ARG2, ZNF436, TRIP13, ZNF518B, TMEM123-DT, H2BC17, ADAT2, TRAPPC5, ZFX-AS1, PLEKHA5,
CSAD, APLP1, SLC24A1, PDE8A, RNF207, COIL, ENSG00000273154, VAX2, AL357314.1, ADD3-AS1, FLOT2, SIAH1, RGS9BP, HEXB, LRRC37B, TAF9, RIC1, CEP20, ENSG00000261029, APP-DT, ENSG00000250644, FAM47E, TSSK3, ENSG00000260285, IDH1,
ZNF775, XYLT2, P2RX4, YPEL3-DT, FAN1, SMNDC1, ACTL6B, TRIM39, COSMOC, AC103876.1, FBRSL1, VEPH1, STPG1, FHL3, BIN1, SEZ6L2, STRADB, MIR153-1, NFKB2, EBF2, CD63-AS1, ACE, PRKCH, ENSG00000270504, GMDS,
WWC2-AS1, CUL9, RPA1, PABPC4, RAC1, ENSG00000167774, PHF1, SEC61A2, PTPRS, LOC101927708, RHOBTB2, SGMS1, ENSG00000257800, OMA1, TATDN3, AFDN, ZC3H7B, PPP1R15B, CKAP2, USP34, TMEM242, LOC107985020, NT5C, NME1-NME2, TRIM13,
CAP1, AC083880.1, ZMIZ1, UBE2E1, DEPDC5, SNORD3J, LENG8, MBOAT2, ARFGAP1, B3GNT4, AL139035.1, ENSG00000282278, PDXDC2P, ZNF316, SETD6, GNPDA2, ESYT1, HMGCR, TCOF1, DPY19L3-DT, ENSG00000254483, FKBP9, ZNF526, STAT4-AS1, ENSG00000224680,
OGG1, RAD23B, UBR5, ZNF692-DT, CAMKK1, ACY1, RPS19BP1, TASOR2, CCDC40, STK16, DDX23, CEND1, RRAS2, AL683813.1, RNPS1, NMU, ZNF341, DOCK4, ENSG00000283549, BPHL, ARPC4, RUVBL2, ZFPM2, STAU1, ENSG00000259424,
AL031848.2, TRIB3, FAM107B, ENSG00000243193, ATG16L2, ENSG00000226419, AC012313.9, ATXN7, TMEM44, MRPL54, GLB1L, GNMT, GALE, H1-9P, KTN1, CTNNB1, VSIG10L, FRG1CP, GANAB, ISCA1, LEPR, ANTKMT, TMC6, ACHE, SERPINH1,
SPINDOC, YWHAH, ENSG00000225422, ENSG00000181135, AC009812.1, QPCTL, REL, TRIM11, AK3, ILDR2, GAL, ATP23, GEMIN8, SNF8, RLF, AP3B2, ING5, HRK, STAG2, ENSG00000276805, RHBDD2, ENSG00000231294, NOP56, POLR3H, JAKMIP1-DT,
RN7SL75P, ANKRD40, PPP4R2, GFPT1, B4GALT7, PRAG1, ARFGEF2, HMGXB3, EWSR1, LINC02981, OSBPL5, KMT5C, ZMIZ1-AS1, ATP11A, HM13-AS1, SMIM20, TSNAX, ZSWIM5, LRRC75B, YEATS4, TMEM30A-DT, PDPR2P, HASPIN, RAB3GAP2, RFFL,
FAM86FP, CHRNB2, DDX50, AC093677.2, PARP4, PRKAR2A-AS1, SMDT1, PCGF5, CXorf38, MAP7-AS1, NUDT16L2P, ARPC2, PCSK4, SNU13, ARID4A, JOSD1, MYO6, CDCA7, WSB1, ENSG00000272086, SPINK4, BCL2L2-PABPN1, CIAPIN1, MYBL2, EPHA2,
C6orf47, CNNM4, EXOC3, AFF4-DT, H2AC11, SERGEF, ZC4H2, PCOLCE-AS1, PHF7, ST8SIA6, TMUB1, MYO5B, LINC02125, SLC35A3, ENSG00000273571, CCDC88B, MAST2, AC063962.1, GNB1, UQCRH, HINT1, AC005828.3, NIF3L1, SDCCAG8, EFCAB12,
SLC2A4RG, RASGRP2, FLNA, SLC25A33, ZNF524, SLC68A1, BAHCC1, NDUFB9, PHF19, SOD1
